# ligand-modulated transcription factor activity

Organism: Danio rerio
Source: Gene Ontology annotations
Aspect: molecular function
Evidence codes: IDA direct assay

A DNA-binding transcription factor activity regulated by binding to a ligand and that modulates the transcription of specific genes and gene sets. Examples include the lac and trp repressors in E.coli and steroid hormone receptors.

Shown not to apply (1):
- ahr1a (aryl hydrocarbon receptor 1a): enables, IDA PMID:16042621

Further genes annotated to more specific terms (51):
- nr4a1 (nuclear receptor subfamily 4, group A, member 1)
- nr1d4a (nuclear receptor subfamily 1, group D, member 4a)
- nr2f6b (nuclear receptor subfamily 2, group F, member 6b)
- vdra (vitamin D receptor a)
- nr6a1a (nuclear receptor subfamily 6, group A, member 1a)
- raraa (retinoic acid receptor, alpha a)
- thrab (thyroid hormone receptor alpha b)
- rorcb (RAR-related orphan receptor C b)
- thraa (thyroid hormone receptor alpha a)
- paqr7b (progestin and adipoQ receptor family member VII, b)
- rarab (retinoic acid receptor, alpha b)
- nr1i2 (nuclear receptor subfamily 1, group I, member 2)
- hnf4a (hepatocyte nuclear factor 4, alpha)
- esrrga (estrogen related receptor gamma a)
- paqr7a (progestin and adipoQ receptor family member VII, a)
- hnf4g (hepatocyte nuclear factor 4, gamma)
- esrra (estrogen related receptor alpha)
- rorc (RAR-related orphan receptor C)
- nr1h5 (nuclear receptor subfamily 1, group H, member 5)
- esr2a (estrogen receptor 2a)
- esrrgb (estrogen related receptor gamma b)
- vdrb (vitamin D receptor b)
- nr1h3 (nuclear receptor subfamily 1, group H, member 3)
- rarga (retinoic acid receptor gamma a)
- rargb (retinoic acid receptor, gamma b)
- rxraa (retinoid X receptor, alpha a)
- nr1d1 (nuclear receptor subfamily 1, group d, member 1)
- pparaa (peroxisome proliferator-activated receptor alpha a)
- esr1 (estrogen receptor 1)
- nr2f1a (nuclear receptor subfamily 2, group F, member 1a)
- abhd2a (abhydrolase domain containing 2, acylglycerol lipase a)
- nr4a3 (nuclear receptor subfamily 4, group A, member 3)
- abhd2b (abhydrolase domain containing 2, acylglycerol lipase b)
- nr6a1b (nuclear receptor subfamily 6, group A, member 1b)
- roraa (RAR-related orphan receptor A, paralog a)
- rxrab (retinoid x receptor, alpha b)
- esrrd (estrogen-related receptor delta)
- rxrgb (retinoid X receptor, gamma b)
- nr5a2 (nuclear receptor subfamily 5, group A, member 2)
- esrrb (estrogen related receptor beta)
- esr2b (estrogen receptor 2b)
- thrb (thyroid hormone receptor beta)
- nr1d2a (nuclear receptor subfamily 1, group D, member 2a)
- pparda (peroxisome proliferator-activated receptor delta a)
- rxrga (retinoid x receptor, gamma a)
- rxrbb (retinoid x receptor, beta b)
- nr2f5 (nuclear receptor subfamily 2, group F, member 5)
- gper1 (G protein-coupled estrogen receptor 1)
- nr2f1b (nuclear receptor subfamily 2, group F, member 1b)
- rxrba (retinoid x receptor, beta a)
- rorab (RAR-related orphan receptor A, paralog b)

Identifier: GO:0098531
Synonyms: direct ligand regulated sequence-specific DNA binding transcription factor activity; transcription factor activity, direct ligand regulated sequence-specific DNA binding
Parent terms: is a DNA-binding transcription factor activity
Child terms with annotated genes: nuclear receptor activity (51)
